Organism: Mus musculus
Source: MSigDB 2026.2.Mm, Mammalian Phenotype Ontology

Members (6):
Adamtsl2, Cyp19a1, Ddo, Esr1, Grm7, Kiss1r

Gene list: MP_FAILURE_OF_EJACULATION
inability to propulse semen from the genital ducts and the urethra to the exterior within a defined test period
Exact source: MP:0009856
